# thromboxane A2 receptor binding

Organism: Canis lupus familiaris
Source: Gene Ontology annotations
Aspect: molecular function
Evidence codes: IBA biological aspect of ancestor; IEA electronic annotation

Binding to a thromboxane A2 receptor.

Genes annotated directly (1):
- RPGRIP1L (RPGRIP1 like): enables, IBA; IEA

Identifier: GO:0031870
Synonyms: prostanoid TP receptor binding
Parent terms: is a prostanoid receptor binding
